microRNA set: AFF4
Species: Homo sapiens
Database: miEAA, NPInter mature

microRNAs (99):
hsa-miR-101-3p hsa-miR-106a-3p hsa-miR-124-3p hsa-miR-126-3p hsa-miR-128-3p hsa-miR-1283 hsa-miR-1290 hsa-miR-132-3p hsa-miR-135a-5p hsa-miR-135b-3p hsa-miR-142-3p hsa-miR-144-3p hsa-miR-151a-3p hsa-miR-155-3p hsa-miR-15a-3p hsa-miR-15b-3p hsa-miR-16-1-3p hsa-miR-17-3p hsa-miR-183-3p hsa-miR-195-3p hsa-miR-203a-3p hsa-miR-205-5p hsa-miR-2052 hsa-miR-212-3p hsa-miR-216a-3p
hsa-miR-219a-5p hsa-miR-2278 hsa-miR-29a-3p hsa-miR-29b-2-5p hsa-miR-29c-3p hsa-miR-302a-3p hsa-miR-302b-3p hsa-miR-302c-3p hsa-miR-302d-3p hsa-miR-3065-3p hsa-miR-30a-3p hsa-miR-30b-3p hsa-miR-30c-1-3p hsa-miR-30d-3p hsa-miR-30e-3p hsa-miR-3119 hsa-miR-3136-5p hsa-miR-3148 hsa-miR-3163 hsa-miR-3167 hsa-miR-3184-3p hsa-miR-32-3p hsa-miR-320a-3p hsa-miR-320b hsa-miR-320c
hsa-miR-320d hsa-miR-335-3p hsa-miR-34a-3p hsa-miR-34c-3p hsa-miR-361-3p hsa-miR-3681-3p hsa-miR-372-3p hsa-miR-373-3p hsa-miR-374a-3p hsa-miR-421 hsa-miR-423-5p hsa-miR-424-3p hsa-miR-4276 hsa-miR-4282 hsa-miR-4302 hsa-miR-4307 hsa-miR-4311 hsa-miR-4328 hsa-miR-433-3p hsa-miR-449a hsa-miR-449b-3p hsa-miR-485-3p hsa-miR-491-3p hsa-miR-495-3p hsa-miR-497-3p
hsa-miR-506-3p hsa-miR-513a-3p hsa-miR-514a-3p hsa-miR-514b-3p hsa-miR-515-3p hsa-miR-519e-3p hsa-miR-532-3p hsa-miR-541-3p hsa-miR-544a hsa-miR-548m hsa-miR-567 hsa-miR-579-3p hsa-miR-581 hsa-miR-586 hsa-miR-590-3p hsa-miR-607 hsa-miR-664a-3p hsa-miR-670-3p hsa-miR-6838-5p hsa-miR-7-2-3p hsa-miR-875-3p hsa-miR-877-3p hsa-miR-924 hsa-miR-96-3p
